BRK1 (Homo sapiens): relations recorded in curated interaction databases

BRK1 interacts with A2M (IntAct) [PMID 32814053]; ABI1 (IntAct/BioGRID) [PMID 26496610, 33961781]; ABI2 (IntAct/DIP/BioGRID) [PMID 19363480, 21107423, 24357318, 24439376, 28514442, 33961781]; ACTA1 (BioGRID) [PMID 22863883]; ACTBL2 (BioGRID) [PMID 22863883]; ACTG1 (BioGRID) [PMID 22863883, 35271311]; AKAP9 (IntAct/BioGRID) [PMID 32814053, 33961781]; AMZ1 (IntAct/BioGRID) [PMID 28514442, 33961781]; ANKHD1 (BioGRID) [PMID 33961781]; ARHGAP12 (BioGRID) [PMID 33961781]; ARL14EP (BioGRID) [PMID 33961781]; ARSF (BioGRID) [PMID 33961781]; ATG101 (BioGRID) [PMID 33961781]; ATG13 (BioGRID) [PMID 33961781]; ATP2A2 (DIP) [PMID 24357318]; ATXN2 (IntAct) [PMID 32814053]; BAG6 (IntAct) [PMID 32814053]; BAIAP2 (BioGRID) [PMID 33961781, 35271311]; BANP (BioGRID) [PMID 33961781]; BCAR1 (BioGRID) [PMID 33001583]; BCKDK (IntAct) [PMID 32814053]; BLOC1S1 (BioGRID) [PMID 33961781]; BLOC1S2 (BioGRID) [PMID 33961781]; BLOC1S4 (BioGRID) [PMID 33961781]; BLOC1S5 (BioGRID) [PMID 33961781].
BRK1 interacts with BLOC1S6 (BioGRID) [PMID 33961781]; BORCS5 (BioGRID) [PMID 33961781]; BORCS7 (BioGRID) [PMID 33961781]; BRAP (IntAct/BioGRID) [PMID 25820252]; BRI3BP (BioGRID) [PMID 33961781]; BRME1 (IntAct) [PMID 32814053]; CACNA1D (IntAct) [PMID 24439376]; CBLC (IntAct/BioGRID) [PMID 28514442, 33961781]; CCDC40 (BioGRID) [PMID 33961781]; CCDC78 (BioGRID) [PMID 33961781]; CCSER2 (BioGRID) [PMID 33961781]; CCT6A (IntAct) [PMID 32814053]; CDC37L1 (IntAct) [PMID 32814053]; CDC42 (BioGRID) [PMID 31871319]; CDIPT (DIP) [PMID 24357318]; CDKN2A (BioGRID) [PMID 22863883]; CENPF (BioGRID) [PMID 33961781]; CEP44 (BioGRID) [PMID 33961781]; CEP55 (BioGRID) [PMID 33961781]; CEP89 (BioGRID) [PMID 33961781]; CFAP68 (IntAct) [PMID 32814053]; CNGA4 (BioGRID) [PMID 33961781]; COG6 (BioGRID) [PMID 33961781]; CYFIP1 (IntAct/DIP/BioGRID) [PMID 19363480, 21107423, 24357318, 24439376, 33961781]; CYFIP2 (BioGRID/HPRD) [PMID 8605018, 12181570, 33961781].
BRK1 interacts with DBH (IntAct) [PMID 32814053]; DCTN1 (IntAct) [PMID 32814053]; DISC1 (BioGRID) [PMID 33961781]; DIXDC1 (BioGRID) [PMID 33961781]; DMWD (IntAct) [PMID 32814053]; DNM2 (IntAct) [PMID 32814053]; DPP9 (IntAct) [PMID 32814053]; DST (DIP) [PMID 24357318]; DTNA (BioGRID) [PMID 33961781]; DTNBP1 (IntAct/BioGRID) [PMID 25416956, 26186194, 28514442, 33961781]; EEA1 (BioGRID) [PMID 33961781]; EEF1G (IntAct) [PMID 32814053]; EGFR (IntAct/BioGRID) [PMID 35384245]; EIPR1 (BioGRID) [PMID 33961781]; EPHA4 (IntAct/BioGRID) [PMID 35384245]; EPHA5 (IntAct/BioGRID) [PMID 35384245]; EPHA7 (IntAct/BioGRID) [PMID 35384245]; EPHB2 (IntAct/BioGRID) [PMID 35384245]; EPS8L1 (BioGRID) [PMID 33961781]; FARSB (BioGRID) [PMID 33961781]; GCC2 (BioGRID) [PMID 33961781]; GFAP (IntAct) [PMID 32814053]; GHRL (BioGRID) [PMID 33961781]; GRIPAP1 (BioGRID) [PMID 33961781]; GRN (IntAct) [PMID 32814053].
BRK1 interacts with HOMER1 (BioGRID) [PMID 33961781]; HRAS (BioGRID) [PMID 30442766]; HSBP1 (IntAct/BioGRID) [PMID 32296183, 33961781]; HTT (IntAct) [PMID 32814053]; IFT20 (IntAct) [PMID 32814053]; JPH3 (IntAct) [PMID 32814053]; KIF1B (IntAct) [PMID 32814053]; KIF5A (BioGRID) [PMID 33961781]; KIF5B (BioGRID) [PMID 33961781]; KIF5C (BioGRID) [PMID 33961781]; KLC2 (BioGRID) [PMID 33961781]; KLC4 (BioGRID) [PMID 33961781]; KLF11 (IntAct) [PMID 32814053]; KRAS (BioGRID) [PMID 30442766]; KRT18 (DIP) [PMID 24357318]; KRT19 (DIP) [PMID 24357318]; KRT8 (DIP) [PMID 24357318]; LAPTM4A (IntAct) [PMID 32814053]; LCP1 (DIP) [PMID 24357318]; LIMA1 (DIP) [PMID 24357318]; LRIG3 (IntAct) [PMID 24439376]; MAD1L1 (BioGRID) [PMID 33961781]; MAGEB6 (IntAct) [PMID 32814053]; MAPT (IntAct) [PMID 35063084]; MBIP (BioGRID) [PMID 33961781].
BRK1 interacts with MECP2 (IntAct) [PMID 32814053]; MIA3 (BioGRID) [PMID 33961781]; MPC2 (IntAct) [PMID 32814053]; MRFAP1 (IntAct/BioGRID) [PMID 32296183, 32814053]; MYO18A (DIP) [PMID 24357318]; NAV1 (BioGRID) [PMID 33961781]; NCK1 (BioGRID/HPRD) [PMID 8605018, 33961781]; NCK2 (IntAct/BioGRID) [PMID 26186194, 28514442, 33961781]; NCKAP1 (IntAct/DIP/BioGRID/HPRD) [PMID 8605018, 12181570, 19363480, 21107423, 22863883, 24357318 and 3 more]; NCKAP1L (BioGRID) [PMID 33961781]; NDE1 (BioGRID) [PMID 33961781]; NDEL1 (IntAct/BioGRID) [PMID 31413325, 32296183, 32814053, 33961781]; NDUFV2 (IntAct) [PMID 32814053]; NHS (BioGRID) [PMID 33961781]; NHSL1 (DIP/BioGRID) [PMID 24357318, 33961781]; NHSL2 (BioGRID) [PMID 33961781]; NHSL3 (BioGRID) [PMID 33961781]; NLGN1 (IntAct) [PMID 24439376]; NLGN4X (IntAct) [PMID 24439376]; NME4 (IntAct) [PMID 32814053]; NRAS (BioGRID) [PMID 30442766]; NRP1 (BioGRID) [PMID 34709727]; NUP58 (IntAct) [PMID 32814053]; NUP62 (BioGRID) [PMID 33961781]; ODF2L (BioGRID) [PMID 33961781].
BRK1 interacts with OST4 (BioGRID) [PMID 35271311]; OTUB1 (IntAct) [PMID 32814053]; P2RY2 (IntAct) [PMID 32814053]; PCDH10 (IntAct) [PMID 24439376]; PCDH17 (IntAct) [PMID 24439376]; PCDH18 (IntAct) [PMID 24439376]; PCDH19 (IntAct) [PMID 24439376]; PCDH8 (IntAct) [PMID 24439376]; PCDHA6 (IntAct) [PMID 24439376]; PCNT (BioGRID) [PMID 33961781]; PER1 (IntAct) [PMID 32814053]; PFDN1 (IntAct/BioGRID) [PMID 21900206]; PFN1 (BioGRID) [PMID 35271311]; PHF19 (IntAct) [PMID 32814053]; PIK3C2A (DIP) [PMID 24357318]; PIK3R3 (IntAct/BioGRID) [PMID 25814554]; PLEKHH1 (BioGRID) [PMID 33961781]; POC1A (BioGRID) [PMID 33961781]; PPFIA1 (BioGRID) [PMID 33961781]; PPFIA2 (BioGRID) [PMID 33961781]; PPFIA3 (BioGRID) [PMID 33961781]; PRKN (IntAct) [PMID 32814053]; PRMT5 (IntAct) [PMID 32814053]; PRPH (IntAct) [PMID 32814053]; RAC1 (IntAct/DIP/BioGRID/HPRD) [PMID 12181570, 19363480, 31871319].
BRK1 interacts with RAC2 (BioGRID) [PMID 31871319]; RAC3 (BioGRID) [PMID 31871319]; RB1CC1 (BioGRID) [PMID 33961781, 34226595]; RHOA (BioGRID) [PMID 31871319]; RHOC (BioGRID) [PMID 31871319]; RNF11 (IntAct) [PMID 32814053]; RNF20 (IntAct/BioGRID) [PMID 32814053, 33961781]; RNF40 (BioGRID) [PMID 33961781]; ROBO1 (IntAct) [PMID 24439376]; RYBP (IntAct) [PMID 32814053]; SCLT1 (IntAct/BioGRID) [PMID 26638075]; SDK2 (BioGRID) [PMID 33961781]; SETDB1 (BioGRID) [PMID 33961781]; SNAP47 (BioGRID) [PMID 33961781]; SNAPIN (BioGRID) [PMID 33961781]; SNCA (IntAct) [PMID 32814053]; SPDEF (IntAct) [PMID 32814053]; SPG11 (BioGRID) [PMID 33961781]; SPPL2B (IntAct) [PMID 32814053]; SPRED1 (IntAct) [PMID 32814053]; SRCIN1 (BioGRID) [PMID 33961781]; STX11 (IntAct/BioGRID) [PMID 28514442, 33961781]; TBC1D2B (BioGRID) [PMID 33961781]; TIMM50 (IntAct/DIP/BioGRID) [PMID 24357318, 28514442]; TIMM8A (IntAct) [PMID 32814053].
BRK1 interacts with TMEM95 (IntAct) [PMID 32814053]; TNIP1 (BioGRID) [PMID 33961781]; TRIP11 (BioGRID) [PMID 33961781]; TUBA1B (IntAct) [PMID 32814053]; UACA (BioGRID) [PMID 33961781]; UBB (BioGRID) [PMID 33961781]; UBE2K (IntAct) [PMID 32814053]; UCHL1 (IntAct) [PMID 32814053]; ULK1 (BioGRID) [PMID 33961781]; VDAC2 (IntAct) [PMID 32814053]; VKORC1L1 (IntAct) [PMID 32814053]; WASF1 (IntAct/DIP/BioGRID/HPRD) [PMID 12181570, 19363480, 21107423, 24357318, 24439376, 33961781 and 1 more]; WASF2 (DIP/BioGRID) [PMID 24357318, 33961781, 35271311]; WASF3 (IntAct/DIP/BioGRID) [PMID 24357318, 28514442, 33961781]; WASHC3 (IntAct/BioGRID) [PMID 28514442, 33961781]; WFDC5 (IntAct) [PMID 32814053]; ZNG1A (IntAct) [PMID 32814053]; ZNHIT1 (IntAct) [PMID 32814053]; ZRANB1 (BioGRID) [PMID 35944360].
BRK1 is in a complex with ABI1 (CORUM) [PMID 15070726]; CYFIP1 (CORUM) [PMID 15070726]; NCKAP1 (CORUM) [PMID 15070726]; WASF2 (CORUM) [PMID 15070726].